# negative regulation of fatty acid beta-oxidation

Organism: Gallus gallus
Source: Gene Ontology annotations
Aspect: biological process
Evidence codes: IEA electronic annotation

Any process that stops, prevents, or reduces the frequency, rate or extent of fatty acid beta-oxidation.

Genes annotated directly (1):
- ACACB (acetyl-CoA carboxylase beta): involved in, IEA

Identifier: GO:0031999
Synonyms: down regulation of fatty acid beta-oxidation; down-regulation of fatty acid beta-oxidation; downregulation of fatty acid beta-oxidation
Parent terms: is a regulation of fatty acid beta-oxidation; is a negative regulation of fatty acid oxidation; is a negative regulation of lipid catabolic process
Regulates: negatively regulates fatty acid beta-oxidation
